Disease: leiomyoma cutis
Species: Rattus norvegicus
Database: Rat Genome Database disease ontology annotations
Identifier: DOID:5132
Synonyms: cutaneous leiomyoma; leiomyoma of the skin
Parent terms: is a leiomyoma; is a dermis tumor
Evidence codes: ISO sequence orthology

Genes annotated directly (1):
- Fh (fumarate hydratase): ISO from ClinVar PMID:11865300
